Phenotype: abnormally incomplete structure of epidermis
Species: Xenopus laevis
Database: Xenbase phenotype annotations
Description: Abnormal(ly) incomplete structure of epidermis (Temporary definition).
Identifier: XPO:0115317

Genes whose perturbation gives this phenotype (2):
- foxi1.L (forkhead box I1 L homeolog): morpholino injection PMID:17229765
- foxi1.S (forkhead box I1 S homeolog): morpholino injection PMID:17229765
